# CFL2

Organism: Homo sapiens
Source: Harmonizome dataset Pathway Commons Protein-Protein Interactions
Set type: interacting protein
Association: protein-protein associations from low-throughput or high-throughput protein-protein interaction data
Measurement: association by data aggregation

cofilin 2 (muscle). This gene encodes an intracellular protein that is involved in the regulation of actin-filament dynamics. This protein is a major component of intranuclear and cytoplasmic actin rods. It can bind G- and F-actin in a 1:1 ratio of cofilin to actin, and it reversibly controls actin polymerization and depolymerization in a pH-dependent manner. Mutations in this gene cause nemaline myopathy type 7, a form of congenital myopathy. Alternative splicing results in multiple transcript variants. [provided by RefSeq, Jul 2009] (NCBI Entrez Gene Database, 1073)

Genes (229):
HSPA5 ATP5F1A RPS14 MYO3B CBR1 TUBB3 PTPN11 RPS3A GSTM1 PPP1CB CORO1B RPL18A DLST RPL31 ARPC3 PPP6R3 SVIL ACTB RPL3 PHGDH EIF4A3 RPL21 PAN2 PPP1R12A TUBA4A
ANXA6 NUCLEOLIN PLS3 DNAJA2 TUBB FLNA RPL27 DDX5 ACTA1 RPS16 SHC1 RPL4 HNRNPH2 MYO18A RPL30 MYO6 CTTN RPL26 EPPK1 PPP3CA HNRNPA2B1 BCLAF1 MAP3K3 RPL24 PDLIM7
DAPK3 ITPR3 RPL36 EEF1A1 VAV2 RACGAP1 MYH14 RPS13 DUT CORO1C RUVBL2 PCMT1 SLC25A4 MYO1A TAOK2 RPL7 RPS5 HNRNPU GRB2 SYNPO ARPC1A GSTP1 HADHB PTBP1 H4C6
UBB XRCC6 AP2M1 SERPINH1 HNRNPA1 SPECC1L LIMK1 KRT8 PKM MPRIP RPS23 ACTN4 MYL6 KRT17 EIF4A1 RPLP2 H2AC19 HNF4A TMOD3 RPL23 ACTBL2 UBC DDX39B FLNB RAI14
AP2B1 TUBA1B RPS11 RBBP7 VAV3 DDX6 CAPZB ATAD3A RPS20 PRDX1 PDCD6 SAFB2 ACTA2 TUFM TPM1 RPL10 HSP90AB1 CBLB RPS3 SPTBN1 LUC7L2 CAMK2D ABLIM3 HSPA8 DBN1
DLD TPM2 RPS25 ACTG1 AP2A1 RPL35A GSN LIMA1 DHX9 UGDH SMU1 HNRNPK SOS1 PPP1R9B IGSF8 SCIN SMARCA5 FLII MYH9 ILF3 ARPC2 SRP14 PRMT5 RPS15A RPL18
MYL12A UACA NEXN LRRFIP2 RUVBL1 EGFR HNRNPH1 PABPC1 EEF2 PLEC MYO1B RPS28 TUBB4B GRWD1 RPL23A H3C2 THRAP3 PAWR KRT7 ACTR3 FSCN1 ACTC1 SLC25A3 RPS9 LMNA
LMO7 KRT18 DST WDR1 NONO H2BC9 RPS18 SSBP1 PPIA ACTG2 S100A6 HSPB1 ACTR2 IPO7 SPTAN1 SPECC1 NPM1 CSRP3 EEF1G HSPD1 HSPA1L PRKDC GMFB MYH10 IMPDH2
PPA1 DYNLL1 CD81 HNRNPF ARPC4 ACTN1 MYO1C RPL12 LUZP1 RPL27A RPS8 SSH1 MATR3 SHMT2 CFL1 GSTM3 CCM2L RPS26 IQGAP1 SRP9 SNRPD2 SRSF10 RCC2 ARPC5 CD59
HTRA1 AP2S1 ANXA2 ABLIM1

Link: http://www.ncbi.nlm.nih.gov/gene/1073
